Organism: Arabidopsis thaliana
Source: Plant Cistrome DAP-seq (O'Malley et al. 2016)
Assay: DAP-seq on native, methylated leaf genomic DNA
Peaks: 277
Target rule: peak summit from 1,000 bp upstream to 200 bp downstream of the gene start

Genes with a peak near their start (125):
AGO5, APD1, AT1G04425, AT1G05925, AT1G05930, AT1G08910, AT1G15370, AT1G17630, AT1G21940, AT1G26620, AT1G27070, AT1G29530, AT1G29540, AT1G33265, AT1G58220, AT1G58225, AT1G63820, AT1G63830, AT1G67340, AT1G68250, AT1G70000, AT1G76470, AT1G76994, AT2G01010, AT2G01020,
AT2G01021, AT2G01023, AT2G08986, AT2G14710, AT2G17033, AT2G25970, AT2G26882, AT2G28400, AT2G34585, AT2G41830, AT2G42080, AT2G43300, AT2G43310, AT2G46690, AT2G47830, AT3G13226, AT3G13228, AT3G14600, AT3G19540, AT3G22810, AT3G25660, AT3G41979, AT3G46490, AT3G59470, AT4G11560,
AT4G11570, AT4G13530, AT4G16765, AT4G19570, AT4G20100, AT4G23460, AT4G23470, AT4G30790, AT4G36052, AT5G03580, AT5G03590, AT5G05180, AT5G08750, AT5G10340, AT5G14230, AT5G15660, AT5G19340, AT5G22794, AT5G24593, AT5G25430, AT5G27440, AT5G40410, AT5G44060, AT5G45470, AT5G45475,
AT5G45850, AT5G61280, AT5G62900, AT5G63080, AT5G63085, ATI2, AVA-P4, BPC6, BRXL4, BZIP9, CCB3, CCC1, CEV1, CID12, CKX1, CP29, CSLC12, CYCT1;3, CYP51G1, FAD2, GDH2, GPS1, GRP7, LOS4, LUL3,
MIPS2, MIR171b, MK, NAC052, NAC067, NDC1, NPC2, NTL8, NUDX25, OLEO4, OPS, OZF1, PDIL1-1, PDV1, PEN3, PEX11B, PGA4, PSD3, PUX4, RBP47B, RCAR3, RTNLB13, SDG2, TIP, VHA-A3

Regulon: AT5G47660 binding targets
Family: Trihelix
Product: Homeodomain-like superfamily protein
GEO sample: GSM1925675
